Compound: AM251
Species: Homo sapiens
Database: DSigDB
Evidence: PubChem bioassay activity

Targets (8):
- CACNA1H (calcium voltage-gated channel subunit alpha1 H)
- CYP2C19 (cytochrome P450 family 2 subfamily C member 19): Potency 7.9433 uM
- CYP2C9 (cytochrome P450 family 2 subfamily C member 9): Potency 1.9953 uM
- CYP2D6 (cytochrome P450 family 2 subfamily D member 6 (gene/pseudogene)): Potency 3.9811 uM
- GPR55 (G protein-coupled receptor 55)
- NPSR1 (neuropeptide S receptor 1): Potency 10.0 uM
- RGS4 (regulator of G protein signaling 4): Potency 29.9349 uM
- TDP1 (tyrosyl-DNA phosphodiesterase 1): Potency 29.8554 uM
